# autistic disorder (part 1 of 2)

Organism: Rattus norvegicus
Source: Rat Genome Database disease ontology annotations
Evidence codes: IMP mutant phenotype; ISO sequence orthology; ISS sequence or structural similarity

An autism spectrum disorder that is characterized by symptoms across all three symptom domains (communication, social, restricted repetitive interests and behaviors), delayed language development, and symptom onset prior to age 3 years.

Genes annotated directly (851):
- Abat: ISO from CTD PMID:15830322
- Abcc6: ISO from ClinVar PMID:11439001; ISO from ClinVar PMID:11536079
- Acad8: ISO from ClinVar PMID:16857760
- Acadm: ISO from ClinVar PMID:11346377
- Acadsb: ISO from ClinVar; ISO from CTD PMID:17883863
- Ace: ISO from CTD PMID:27082637
- Acsl4: ISO from ClinVar PMID:10854107
- Actg1: ISO from ClinVar PMID:25741868
- Actl6a: ISO from ClinVar PMID:19215055; ISO from ClinVar PMID:25741868
- Actl6b: ISO from ClinVar PMID:25741868
- Acvrl1: ISO from ClinVar PMID:10767348
- Ada: ISO from CTD PMID:11354825
- Adar: ISO from ClinVar PMID:28492532
- Adgrb1: ISO from ClinVar PMID:25741868
- Adm: ISO from CTD PMID:12579522
- Adnp: ISO from CTD PMID:24531329; ISO from ClinVar PMID:24531329
- Adrb2: ISO from CTD PMID:17199132
- Adsl: ISO from CTD PMID:15471876
- Aff2: ISO from ClinVar PMID:25741868
- Afg2a (AAA ATPase AFG2A): ISO from ClinVar PMID:25741868
- Agap1: ISO from CTD PMID:15892143; ISO from ClinVar PMID:21681106
- Ahcy: ISO from ClinVar PMID:25741868
- Ahdc1: ISO from ClinVar PMID:25741868
- Ahi1: ISO from CTD PMID:18782849; ISO from ClinVar PMID:28492532
- Aldh18a1: ISO from ClinVar PMID:28492532
- Aldh5a1: ISO from ClinVar PMID:11243727
- Aldoa: ISO from ClinVar PMID:21681106
- Alg1: ISO from ClinVar PMID:25741868
- Alg2: ISO from ClinVar PMID:25741868
- Alkbh8: ISO from ClinVar PMID:25741868
- Alpl: ISO from ClinVar PMID:10679946
- Ampd1: ISO from ClinVar PMID:25155876
- Ank2: ISO from ClinVar PMID:25741868; ISS from MouseDO
- Ank3: ISO from ClinVar PMID:25741868
- Ankrd11: ISO from ClinVar PMID:17576681
- Ankrd17 (ankyrin repeat domain 17): ISO from ClinVar PMID:25741868
- Ap1g1: ISO from ClinVar PMID:25741868
- Ap1s2 (adaptor related protein complex 1 subunit sigma 2): ISO from ClinVar PMID:17186471
- Ap2m1: ISO from ClinVar PMID:25741868
- Ap2s1: ISO from ClinVar PMID:25741868
- Apc: ISO from CTD PMID:17221838
- Apln: ISO from ClinVar PMID:21681106
- Apool: ISO from ClinVar PMID:21681106
- Aqp4: ISO from CTD PMID:18435417
- Ar: ISO from CTD PMID:19167832
- Arcn1: ISO from ClinVar PMID:25741868
- Arf3: ISO from ClinVar PMID:25741868
- Arhgap31: ISO from ClinVar PMID:25741868
- Arhgef6: ISO from ClinVar PMID:21681106; ISO from ClinVar PMID:25741868
- Arhgef9: ISO from ClinVar PMID:21681106; ISO from ClinVar PMID:25741868
- Arid1a: ISO from ClinVar PMID:25741868
- Arid1b: ISO from ClinVar PMID:10361086
- Arsl: ISO from ClinVar PMID:12567415
- Ash1l: ISO from ClinVar PMID:25363760
- Asic2 (acid sensing ion channel subunit 2): ISO from CTD PMID:17376794
- Asl (argininosuccinate lyase): ISO from ClinVar PMID:11747432
- Asmt (acetylserotonin O-methyltransferase): ISO from CTD PMID:17505466
- Astn2: ISO from CTD PMID:19404257; ISO from ClinVar PMID:21681106
- Asxl1: ISO from ClinVar PMID:16412590
- Asxl2 (ASXL transcriptional regulator 2): ISO from ClinVar PMID:27693232
- Asxl3: ISO from ClinVar PMID:25741868
- Atad3a: ISO from ClinVar PMID:25741868
- Atn1: ISO from ClinVar PMID:25741868
- Atp10a: ISO from CTD PMID:12851639
- Atp13a2: ISO from ClinVar PMID:25741868
- Atp1a2: ISO from ClinVar PMID:25741868
- Atp1a3 (ATPase Na+/K+ transporting subunit alpha 3): ISO from ClinVar PMID:14499619
- Atp2b2: ISO from ClinVar PMID:25741868
- Atp7a: ISO from ClinVar PMID:25741868
- Atp8a2 (ATPase phospholipid transporting 8A2): ISO from ClinVar PMID:16199547
- Atp9a: ISO from ClinVar PMID:25741868
- Atrn: ISO from ClinVar PMID:25741868
- Atrx: ISO from ClinVar PMID:10632111
- Atxn1: ISO from ClinVar PMID:21681106
- Auts2: ISO from ClinVar PMID:21680558
- Avp: ISO from CTD PMID:8570775
- Avpr1a: ISO from CTD PMID:16520824
- B9d1: ISO from ClinVar PMID:17576681
- Bap1: ISO from ClinVar PMID:25741868
- Bcl11b: ISO from ClinVar PMID:18199763
- Bcl2: ISO from CTD PMID:11814262
- Bcorl1: ISO from ClinVar PMID:25741868
- Bdnf: ISO from CTD PMID:17349978
- Bmpr1b: ISO from ClinVar PMID:28492532
- Bptf: ISO from ClinVar PMID:28942966
- Braf: ISO from ClinVar PMID:16439621
- Brat1: ISO from ClinVar PMID:22279524
- Brpf3: ISO from ClinVar PMID:25741868
- Brsk2 (BR serine/threonine kinase 2): ISO from ClinVar PMID:25741868
- Brwd1: ISO from ClinVar PMID:22495309
- Brwd3: ISO from ClinVar PMID:25741868
- Btd: ISO from CTD PMID:13680408
- C4b: ISO from CTD PMID:15694999; ISO PMID:20452682
- Cacna1a: ISO from ClinVar PMID:10371528
- Cacna1c: ISO from CTD PMID:15454078; ISO from ClinVar PMID:23861362
- Cacna1d: ISO from ClinVar PMID:25741868
- Cacna1e: ISO from ClinVar PMID:22495309
- Cacna1h: ISO from CTD PMID:16754686; ISO from ClinVar PMID:25741868
- Cacna1s: ISO from ClinVar PMID:25741868
- Cadm1: ISO from CTD PMID:18957284
- Cadps2: ISO from CTD PMID:17380209
- Calca: ISO from CTD PMID:11357950
- Camk2a: ISO from ClinVar PMID:25741868
- Camk2b: ISO from ClinVar PMID:25741868
- Camk2d: ISO from ClinVar PMID:25741868
- Caprin1: ISO from ClinVar PMID:25741868
- Cars2: ISO from ClinVar PMID:28492532
- Cat: ISO from CTD PMID:15205966
- Cbl: ISO from ClinVar PMID:20619386
- Cbs (cystathionine beta synthase): ISO from ClinVar PMID:25741868
- Ccdc88c: ISO from ClinVar PMID:18414213
- Ccl2: ISO PMID:21095018
- Ccnb3: ISO from ClinVar PMID:21681106
- Cdc42bpb: ISO from ClinVar PMID:25741868
- Cdh10: ISO from CTD PMID:19404256
- Cdh23 (cadherin-related 23): ISO from ClinVar PMID:18429043
- Cdh9: ISO from CTD PMID:19404256
- Cdk13: ISO from ClinVar PMID:25741868
- Cdk5rap2 (CDK5 regulatory subunit associated protein 2): ISO from ClinVar PMID:27391121
- Cdkl5: ISO from ClinVar PMID:15492925; ISO from ClinVar PMID:20479760
- Cecr2: ISO from ClinVar PMID:25741868
- Cep152: ISO from ClinVar PMID:18414213
- Cep290: ISO from ClinVar PMID:25741868
- Cftr: ISO from ClinVar PMID:12007216
- Champ1: ISO from ClinVar PMID:23020937
- Chat: ISO from ClinVar PMID:28492532
- Chd1 (chromodomain helicase DNA binding protein 1): ISO from ClinVar PMID:25741868
- Chd2: ISO from ClinVar PMID:23708187
- Chd3: ISO from ClinVar PMID:22495309
- Chd4: ISO from CTD PMID:30559488
- Chd5: ISO from ClinVar PMID:25741868
- Chd7: ISO from ClinVar PMID:25741868
- Chd8: ISO from ClinVar PMID:22495309; ISO from CTD PMID:25961944
- Chrna4: ISO from CTD PMID:15046869
- Chrna7: ISO from CTD PMID:15046869
- Chrnb2: ISO from CTD PMID:15046869; ISO from ClinVar PMID:28492532
- Chuk (component of inhibitor of nuclear factor kappa B kinase complex): ISO from CTD PMID:20957522
- Cic (capicua transcriptional repressor): ISO from ClinVar PMID:25741868
- Clcn1: ISO from ClinVar PMID:10737121; ISO from ClinVar PMID:17932099
- Clcn3: ISO from ClinVar PMID:25741868
- Clcn4: ISO from ClinVar PMID:25741868
- Cln3: ISO from ClinVar PMID:28492532
- Cltc: ISO from ClinVar PMID:25741868
- Cnot1: ISO from ClinVar PMID:25741868
- Cnot3: ISO from ClinVar PMID:25741868
- Cntn3: ISO from CTD PMID:18621663
- Cntn4: ISO from CTD PMID:18349135
- Cntn6: ISO from ClinVar PMID:21681106
- Cntnap2: ISO from ClinVar PMID:16199547; ISO from CTD PMID:18179894 | susceptibility, ISO from OMIM; ISO PMID:18179894
- Coasy: ISO from ClinVar PMID:25741868
- Cog4: ISO from ClinVar PMID:19494034
- Col11a1 (collagen type XI alpha 1 chain): ISO from ClinVar PMID:25741868
- Col12a1: ISO from ClinVar PMID:28492532
- Col18a1: ISO from ClinVar PMID:28492532
- Col1a1: ISO from ClinVar PMID:16786509
- Col1a2: ISO from ClinVar PMID:11288717
- Col2a1: ISO from ClinVar PMID:17078022
- Col4a1: ISO from ClinVar PMID:28492532
- Col4a2: ISO from ClinVar PMID:25741868
- Col7a1: ISO from ClinVar PMID:10504458
- Comt: ISO from CTD PMID:16917939
- Cop1 (COP1, E3 ubiquitin ligase): ISO from CTD PMID:19404257
- Coro1a: ISO from ClinVar PMID:28492532
- Cox20: ISO from ClinVar PMID:25741868
- Cp: ISO from CTD PMID:15363659
- Cpap: ISO from ClinVar PMID:15793586
- Cplane1: ISO from ClinVar PMID:24178751
- Cpt1a: ISO from ClinVar PMID:25741868
- Cpt2: ISO from ClinVar PMID:12673791
- Crebbp: ISO from ClinVar PMID:25741868
- Crlf2: ISO from ClinVar PMID:21681106
- Csde1: ISO from ClinVar; ISO from ClinVar PMID:25741868
- Csgalnact1: ISO from ClinVar PMID:28492532
- Csmd1: ISO from ClinVar PMID:21681106
- Csmd3: ISO from CTD PMID:18270536
- Csnk2a1: ISO from ClinVar PMID:11574463
- Cspg4: ISO PMID:21575186
- Ctnnb1: ISO from ClinVar PMID:25741868
- Cul4b: ISO from ClinVar PMID:10978355
- Cul7: ISO from CTD PMID:25961944
- Cwc27: ISO from ClinVar PMID:25741868
- Cyfip1: ISO from ClinVar PMID:21681106
- Cyfip2: ISO from ClinVar PMID:25741868
- Cyp19a1: ISO from CTD PMID:21359227
- Dab1 (DAB adaptor protein 1): ISO from CTD PMID:15820235; ISO PMID:15820235
- Dao (D-amino-acid oxidase): ISO from CTD PMID:17629951
- Dars1: ISO from ClinVar PMID:28492532
- Ddx11 (DEAD/H-box helicase 11): ISO from ClinVar PMID:25741868
- Ddx3x: ISO from ClinVar PMID:22722829
- Ddx46: ISO from ClinVar PMID:25741868
- Deaf1: ISO from ClinVar PMID:25741868
- Dennd2b: ISO from ClinVar PMID:25741868
- Depdc5: ISO from ClinVar PMID:23542697
- Dgcr2: ISO from ClinVar PMID:21681106
- Dhcr7 (7-dehydrocholesterol reductase): ISO from CTD PMID:14659996
- Dhfr: ISO from CTD PMID:17597297
- Dhx30: ISO from ClinVar PMID:25741868
- Diaph1: ISO from ClinVar PMID:25741868
- Dipk2a: ISO from CTD PMID:18621663
- Disc1: ISO from CTD PMID:17579608; ISO PMID:21569632 | susceptibility, ISO PMID:18317464
- Dixdc1: ISO from CTD PMID:27752079
- Dlg3: ISO from ClinVar PMID:25741868
- Dlgap2: ISO from ClinVar; ISO from CTD PMID:20531469
- Dlx1: ISO from CTD PMID:18728693
- Dlx2: ISO from CTD PMID:18728693
- Dmd: ISO from ClinVar PMID:1047858
- Dnajb6 (DnaJ heat shock protein family (Hsp40) member B6): ISO from ClinVar PMID:28492532
- Dnmt3a: ISO from ClinVar PMID:23849776
- Dock1: ISO from ClinVar PMID:25741868
- Dock4: ISO from CTD PMID:19401682
- Dock7: ISO from ClinVar PMID:17576681
- Dock8: ISO from ClinVar PMID:28492532
- Dohh: ISO from ClinVar PMID:25741868
- Dpf2: ISO from ClinVar PMID:25741868
- Dpp4: ISO from ClinVar PMID:18414213
- Dpyd: ISO from ClinVar PMID:10071185; ISO from CTD PMID:21114665
- Dpysl3: ISO from ClinVar PMID:25741868
- Drd1: ISO from CTD PMID:18205172
- Drd3: ISO from CTD PMID:19058789
- Dscam: ISO from ClinVar PMID:25418537
- Dstyk: ISO from ClinVar PMID:27657687
- Dync1h1: ISO from ClinVar PMID:22368300
- Dyrk1a (dual specificity tyrosine phosphorylation regulated kinase 1A): ISO from ClinVar PMID:17576681; ISO from ClinVar PMID:25741868
- Ebf3: ISO from ClinVar PMID:25741868
- Ednrb: ISO from ClinVar PMID:25741868
- Eef1a2: ISO from ClinVar PMID:17576681
- Efhc1: ISO from ClinVar PMID:25741868
- Efhc2: ISO from ClinVar PMID:17221867
- Egf: ISO from CTD PMID:17626784
- Egr2: ISO from CTD PMID:19000991
- Ehmt1: ISO from ClinVar PMID:19264732
- Eif2b5: ISO from ClinVar PMID:12707859
- Eif4e: ISO from CTD; ISO from ClinVar | susceptibility, ISO from OMIM
- Eif4g1: ISO from CTD PMID:20957522
- Elf4: ISO from ClinVar PMID:21681106
- Eln: ISO from ClinVar PMID:28492532
- Emc1: ISO from ClinVar PMID:25741868
- En2: ISO from CTD PMID:15024396 | susceptibility, ISO PMID:15024396
- Ep300: ISO from ClinVar PMID:25741868
- Ephb4: ISO from ClinVar PMID:30578106
- Ext1: ISO from ClinVar PMID:10679937; ISO from CTD PMID:12032595
- Fam177a1: ISO from ClinVar PMID:25741868
- Farp2: ISO from CTD PMID:19365831
- Fat1: ISO from ClinVar PMID:28492532
- Fbn1: ISO from ClinVar PMID:16571647
- Fbn2: ISO from ClinVar PMID:28492532
- Fbxo40: ISO from CTD PMID:19404257
- Ferry3: ISO from ClinVar PMID:25741868
- Fgfr3: ISO from ClinVar PMID:25741868
- Fhit: ISO from ClinVar PMID:21681106
- Flna: ISO from ClinVar PMID:25741868
- Fmr1: ISO from CTD PMID:14755444; ISO from ClinVar PMID:25741868
- Foxg1: ISO from ClinVar PMID:25741868
- Foxp1: ISO from ClinVar PMID:25741868; ISO from CTD PMID:35982159
- Foxp2: ISO from CTD PMID:15108192; ISO PMID:15108192; ISO PMID:15737702
- Frem1: ISO from ClinVar PMID:21507892
- Frmpd4: ISO from ClinVar PMID:25741868
- Frrs1l: ISO from ClinVar PMID:23056405
- Ftsj1: ISO from ClinVar PMID:25741868
- Fzr1: ISO from ClinVar PMID:25741868
- G6pd: ISO from ClinVar PMID:11499668
- Gabbr1: ISO from CTD PMID:16770606
- Gabbr2: ISO from CTD PMID:19002745
- Gabra1: ISO from ClinVar; ISO from CTD PMID:18821008
- Gabra2: ISO PMID:16080114; ISO from CTD PMID:18821008
- Gabra3: ISO from CTD PMID:18821008
- Gabra4: ISO from CTD PMID:16080114; ISO PMID:16770606; ISO PMID:20066485
- Gabra5: ISO from CTD PMID:17353214; ISO PMID:20066485
- Gabrb1: ISO from CTD PMID:16080114; ISO PMID:16770606; ISO PMID:20066485
- Gabrb2 (gamma-aminobutyric acid type A receptor subunit beta 2): ISO PMID:16080114; ISO from ClinVar PMID:25741868
- Gabrb3: ISO from CTD PMID:11920158; ISO from ClinVar PMID:25741868
- Gabrg2: ISO from ClinVar PMID:11326275
- Gabrg3: ISO from ClinVar PMID:25741868
- Gabrr2: ISO PMID:16080114
- Gad1: ISO from CTD PMID:17918742
- Gamt: ISO from ClinVar PMID:17576681
- Gata1: ISO from ClinVar PMID:20301538
- Gatad2b: ISO from ClinVar PMID:11756549
- Gatd3a: ISO from ClinVar PMID:21681106
- Gcg: ISO from ClinVar PMID:18414213
- Gdi1: ISO from ClinVar PMID:25741868
- Ggcx: ISO from ClinVar PMID:18800149
- Ghr (growth hormone receptor): ISO from CTD PMID:17547689
- Gigyf1: ISO from ClinVar PMID:25741868
- Gja1: ISO from CTD PMID:18435417
- Gjb2: ISO from ClinVar PMID:10204859
- Glo1: ISO from CTD PMID:15386471 | resistance, ISO PMID:17346350
- Gmppb: ISO from ClinVar PMID:23768512
- Gna11: ISO from ClinVar PMID:25741868
- Gnao1: ISO from ClinVar PMID:25741868
- Gnas: ISO from ClinVar PMID:25741868
- Gnb1: ISO from ClinVar PMID:25741868
- Gnb2: ISO from ClinVar PMID:25741868
- Gpc4: ISO from ClinVar PMID:25741868
- Gpr155: ISO from CTD PMID:17519220
- Gpx1: ISO from CTD PMID:19195803
- Grcc10 (gene rich cluster, C10 gene): ISO from ClinVar PMID:21937992
- Gria1: ISO from CTD PMID:11706102; ISO from ClinVar PMID:25741868
- Gria4: ISO from ClinVar PMID:25741868
- Grik2: ISO from CTD PMID:11920157; ISO from ClinVar PMID:25741868
- Grin1 (glutamate ionotropic receptor NMDA type subunit 1): ISO from ClinVar PMID:25741868
- Grin2a: ISO from ClinVar; ISO from CTD PMID:15830322
- Grin2b: ISO from ClinVar PMID:25741868
- Grin2d: ISO from ClinVar PMID:25741868
- Grip1: ISO from ClinVar PMID:21383172
- Grm8: ISO from ClinVar; ISO from CTD PMID:12676915 | susceptibility, ISO PMID:12676915
- Grn: ISO from ClinVar PMID:16862116; ISO PMID:21892962
- Gstm1: ISO from CTD PMID:16472391; ISO PMID:16472391; ISO PMID:20178820
- Gstp1: ISO from CTD PMID:17404132
- Gzmb: ISO from CTD PMID:18762240
- H1f4: ISO from ClinVar PMID:23945933
- H3f3b: ISO from ClinVar PMID:28492532
- Hbb-b1: ISO from ClinVar PMID:11830454
- Hcfc1 (host cell factor C1): ISO from ClinVar PMID:25740848
- Hdlbp: ISO from CTD PMID:19365831
- Hecw2: ISO from ClinVar PMID:23545411
- Herc1 (HECT and RLD domain containing E3 ubiquitin protein ligase family member 1): ISO from ClinVar PMID:28492532
- Herc2 (HECT and RLD domain containing E3 ubiquitin protein ligase 2): ISO from ClinVar PMID:18442486
- Hesx1: ISO from ClinVar PMID:25741868
- Hfe: ISO from ClinVar PMID:10381492
- Hivep2: ISO from ClinVar PMID:12527760
- Hnmt: ISO from CTD PMID:33310825
- Hnrnpk (heterogeneous nuclear ribonucleoprotein K): ISO from ClinVar PMID:25741868
- Hnrnpu: ISO from ClinVar PMID:25741868
- Hnrnpul2: ISO from CTD PMID:35982159
- Hoxa1: ISO from CTD PMID:11091361 | susceptibility, ISO PMID:14960295
- Hoxd11: ISO from CTD PMID:19540081
- Hprt1: ISO from ClinVar PMID:10737990
- Hras: ISO from CTD PMID:8098541; ISO PMID:8098541
- Hspd1 (heat shock protein family D (Hsp60) member 1): ISO PMID:15138176
- Htr1b: ISO from CTD PMID:19038234
- Htr1d: ISO from CTD PMID:19038234
- Htr2a: ISO from CTD PMID:17280648
- Htr3a: ISO from CTD PMID:19184136
- Htr5a: ISO from CTD PMID:17203304
- Huwe1: ISO from ClinVar PMID:25741868
- Ifih1: ISO from ClinVar PMID:18414213
- Ifng: ISO from CTD PMID:16360218
- Igf1: ISO from CTD PMID:17547689
- Igf1r: ISO from ClinVar PMID:25741868
- Igf2: ISO from CTD PMID:17547689
- Igfbp3: ISO from CTD PMID:17547689
- Igsf1: ISO from ClinVar PMID:25741868
- Il10: ISO from CTD PMID:16360218
- Il13: ISO from CTD PMID:16360218
- Il15: ISO from CTD PMID:18929414
- Il1rapl1: ISO from CTD PMID:18801879; ISO from ClinVar PMID:25741868
- Il1rn: ISO from CTD PMID:11803234
- Il2: ISO from CTD PMID:16360218
- Il4: ISO from CTD PMID:16360218
- Il5: ISO from CTD PMID:16360218
- Il6 (interleukin 6): ISO from CTD PMID:8964908 | treatment, ISO PMID:26418275
- Immp2l: ISO from CTD PMID:19401682
- Ino80: ISO from ClinVar PMID:25741868
- Inpp1 (inositol polyphosphate-1-phosphatase): ISO from CTD PMID:14627686
- Iqsec2: ISO from ClinVar PMID:25741868
- Itga4: ISO from CTD PMID:18348195
- Itgb3: ISO from CTD PMID:16721604
- Itpr1: ISO from ClinVar PMID:25741868
- Itpr3: ISO from CTD PMID:33166615
- Itsn1: ISO from ClinVar PMID:25741868; ISO from CTD PMID:35982159
- Jag1: ISO from ClinVar PMID:16575836
- Jakmip1: ISO from CTD PMID:17519220
- Jarid2: ISO from ClinVar; ISO PMID:22681640
- Jmjd1c: ISO from CTD PMID:17290275; ISO from ClinVar PMID:28492532
- Kansl1: ISO from ClinVar PMID:20301783
- Kat6a: ISO from ClinVar PMID:17374998
- Kat6b: ISO from ClinVar PMID:25741868
- Katnal2: ISO from ClinVar PMID:25741868
- Kcna1: ISO from ClinVar PMID:23349320
- Kcnb1: ISO from ClinVar PMID:25164438
- Kcnh1: ISO from ClinVar PMID:25741868
- Kcnj1: ISO from ClinVar PMID:10611379
- Kcnj10: ISO from ClinVar PMID:19289823
- Kcnk9: ISO from ClinVar PMID:25741868
- Kcnma1: ISO from CTD PMID:16946189; ISO from ClinVar PMID:25741868
- Kcnq1: ISO from ClinVar PMID:15466642
- Kcnq2: ISO from ClinVar PMID:25533962; ISO from ClinVar PMID:25741868
- Kcnq3: ISO from ClinVar PMID:16883520; ISO PMID:23596459
- Kcnq5: ISO from ClinVar PMID:25741868
- Kcnt1: ISO from ClinVar PMID:25741868
- Kctd13: ISO from ClinVar PMID:21681106
- Kctd3: ISO from ClinVar PMID:25741868
- Kdm1a: ISO from ClinVar PMID:25741868
- Kdm3b: ISO from ClinVar PMID:25741868
- Kdm4c: ISO PMID:20410850
- Kdm5a: ISO from ClinVar PMID:25741868
- Kdm5b: ISO from ClinVar PMID:25741868
- Kdm5c: ISO from ClinVar PMID:15586325; ISO from CTD PMID:18203167; ISO from ClinVar PMID:25741868
- Kdm6a: ISO from ClinVar PMID:25741868
- Kif11: ISO from ClinVar PMID:25741868
- Kif14: ISO from ClinVar PMID:25741868
- Kif1a: ISO from ClinVar PMID:28492532; ISO from CTD PMID:30559488
- Kif22: ISO from ClinVar PMID:21681106
- Kif4a: ISO from ClinVar PMID:24812067
- Kif7: ISO from ClinVar PMID:21552264
- Klhl15: ISO from ClinVar PMID:21681106
- Kmt2a: ISO from ClinVar PMID:25741868
- Kmt2b: ISO from ClinVar PMID:25741868
- Kmt2c: ISO from ClinVar PMID:22726846
- Kmt2d (lysine methyltransferase 2D): ISO from ClinVar PMID:20711175
- Kmt2e: ISO PMID:25284784; ISO from ClinVar PMID:25741868
- Kmt5b: ISO from ClinVar PMID:25363768
- Kptn: ISO from ClinVar PMID:24239382
- Kras: ISO from ClinVar PMID:25741868
- Krtap10-8: ISO from ClinVar PMID:21681106
- L1cam: ISO PMID:26079769
- Lama1: ISO from ClinVar PMID:25105227
- Lama2: ISO from ClinVar PMID:18700894
- Lamb1: ISO from ClinVar; ISO from CTD PMID:15523497; ISO PMID:15523497
- Lasp1: ISO from CTD PMID:17376794
- Leo1: ISO from ClinVar PMID:25741868
- Lep (leptin): ISO from CTD PMID:17347881
- Lias (lipoic acid synthetase): ISO from ClinVar PMID:25741868
- Lins1: ISO from ClinVar PMID:25741868
- LOC120095536: ISO from ClinVar PMID:21681106
- Lrba: ISO from ClinVar PMID:25741868
- Lrfn1: ISO from ClinVar PMID:25741868
- Lrp2: ISO from ClinVar PMID:25741868
- Lrrc40: ISO from ClinVar PMID:25741868
- Lrrc56: ISO from ClinVar PMID:28492532
- Lrsam1 (leucine rich repeat and sterile alpha motif containing 1): ISO from ClinVar PMID:25741868
- Lztr1: ISO from CTD PMID:25961944
- Lzts1: ISO from ClinVar PMID:28492532
- Macrod2: ISO from CTD PMID:20663923; ISO from ClinVar PMID:21681106
- Magel2 (MAGE family member L2): ISO from ClinVar PMID:21681106; ISO from CTD PMID:24076603; ISO from ClinVar PMID:25473036
- Maoa: ISO from CTD PMID:12919132
- Maob: ISO from CTD PMID:19221690
- Map2k2: ISO from ClinVar PMID:24033266
- Map3k12: ISO from ClinVar PMID:25741868
- Mapk3: ISO from CTD PMID:30559488
- Mapk8ip3: ISO from ClinVar PMID:25741868
- Mark1 (microtubule affinity regulating kinase 1): ISO from CTD PMID:18492799
- Mark2: ISO from CTD PMID:35982159
- Mast1: ISO from ClinVar PMID:25741868
- Mast3: ISO from ClinVar PMID:25741868
- Mbd1: ISO PMID:18385101
- Mbd3: ISO from CTD PMID:19921286
- Mbd4: ISO from CTD PMID:19921286
- Mbd5: ISO from ClinVar PMID:21681106
- Mcc: ISO from CTD PMID:8071957
- Mecp2: ISO from OMIM; ISO from ClinVar PMID:10508514; ISO from CTD PMID:15211631; 1 more
- Mecr: ISO from ClinVar PMID:17576681
- Med12: ISO from ClinVar PMID:17369503
- Med13: ISO from ClinVar PMID:25741868
- Med13l: ISO from ClinVar PMID:25741868
- Mef2c: ISO from CTD PMID:19131610

Identifier: DOID:12849
Synonyms: autism; AUTISM WITH OR WITHOUT SEIZURES; autistic behavior; AUTISTIC DISORDER OF CHILDHOOD ONSET; autistic disorders; childhood autism
Parent terms: is a autism spectrum disorder
Child terms with annotated genes: adenylosuccinase lyase deficiency (1); Timothy syndrome (1); macrocephaly-autism syndrome (2); chromosome 16p11.2 deletion syndrome, 593-kb (1); branched-chain keto acid dehydrogenase kinase deficiency (1); intellectual disability-severe speech delay-mild dysmorphism syndrome (1); Intellectual Developmental Disorder with Autism and Macrocephaly (2); Neurodevelopmental Disorder with or without Autistic Features and/or Structural Brain Abnormalities (1); Intellectual Developmental Disorder with Autism and Dysmorphic Facies (1); Intellectual Developmental Disorder with Autism and Speech Delay (1); NEURODEVELOPMENTAL DISORDER WITH HYPOTONIA AND AUTISTIC FEATURES WITH OR WITHOUT HYPERKINETIC MOVEMENTS (1); NEURODEVELOPMENTAL DISORDER WITH LANGUAGE IMPAIRMENT, AUTISM, AND ATTENTION DEFICIT-HYPERACTIVITY DISORDER (1); Intellectual Developmental Disorder with Speech Delay, Autism, and Dysmorphic Facies (1)
